Organism: Mus musculus (genes given as human orthologs)
Source: Harmonizome dataset MPO Gene-Phenotype Associations
Set type: phenotype
Association: gene-phenotype associations from phenotyping studies of knockout mice
Measurement: association by various assays depending on phenotype

Genes (77):
OGG1 SOD2 MCM8 MDC1 SMUG1 HORMAD1 TDP1 APTX POLB ERCC1 SPO11 XPA SIRT1 PRDM9 MAD2L2 PARP1 ERCC2 MEIOB TDRKH PNP UBE2B TEX15 ALKBH2 BRCA1 UIMC1
PARP2 BRCA2 MYBL1 TP53BP1 MSH3 PRKDC NTHL1 M1AP SLX1A SYCE1 NEIL3 CUL4A UNG STIP1 MUS81 TERC FEN1 GADD45A ARHGAP1 BAZ1B CHD2 APLF SLX4 POLK TDG
POLL TET1 NHEJ1 RAD21L1 CPAP IP6K2 PMS2 DKC1 ATMIN RIF1 ZC3HC1 MSH2 ERCC8 PAXIP1 CDC14B SPATA22 MRE11 GGN XRCC4 COPS5 CTC1 ATAD5 TRIP13 IRF1 XRCC5
EXO1 LIG4

Gene set: abnormal dna repair
any anomaly in the process of restoring DNA after damage or replication error (Mammalian Phenotype Ontology, MP_0008058)
Link: http://www.informatics.jax.org/searches/Phat.cgi?id=MP:0008058
